# Human rhinovirus B72 2A

Organism: Homo sapiens
Source: Enrichr library Virus-Host PPI P-HIPSTer 2020
Set type: human proteins that interact, or are predicted to interact, with a virus or viral protein
Resource: http://phipster.org/

Genes (15):
ARHGEF4, GRB2, YWHAE, SUMO2, SRC, NPM1, STAT3, YWHAB, YWHAH, YWHAZ, FN1, SFN, YWHAQ, STAT1, YWHAG
